guanidinopropionase activity
Sus scrofa, Gene Ontology annotations

Catalysis of the reaction: 3-guanidinopropanoate + H2O = beta-alanine + urea.

Identifier: GO:0047972
Parent terms: is a hydrolase activity, acting on carbon-nitrogen (but not peptide) bonds, in linear amidines
Aspect: molecular function
Evidence codes: IEA electronic annotation

Genes annotated directly (1):
- AGMAT (agmatinase (putative)): enables, IEA
